Organism: Homo sapiens
Source: miEAA, miRTarBase mature

microRNAs (6):
- hsa-miR-1206
- hsa-miR-31-5p
- hsa-miR-375-3p
- hsa-miR-4668-3p
- hsa-miR-6739-3p
- hsa-miR-6853-3p

microRNA set: EXOC6
